Organism: Xenopus tropicalis
Source: Alliance of Genome Resources disease annotations
Evidence codes: IEA electronic annotation

Associated genes (7):
- cav1 (caveolin 1): implicated via orthology, IEA based on CAV1 (Hsa)
- top2a (DNA topoisomerase II alpha): implicated via orthology, IEA based on TOP2A (Hsa)
- tap2 (transporter 2, ATP-binding cassette, sub-family B (MDR/TAP)): implicated via orthology, IEA based on TAP2 (Hsa)
- LOC116406716 (transporter 2, ATP binding cassette subfamily B member): implicated via orthology, IEA based on TAP2 (Hsa)
- jak2 (Janus kinase 2 (a protein tyrosine kinase)): marker via orthology, IEA based on JAK2 (Hsa)
- stat4 (signal transducer and activator of transcription 4): implicated via orthology, IEA based on STAT4 (Hsa)
- kdr (kinase insert domain receptor): marker via orthology, IEA based on KDR (Hsa)

Further genes annotated to more specific terms (2):
cenpc fbn1

Disease: limited scleroderma
The least progressive form of SYSTEMIC SCLERODERMA with skin thickening restricted to the face, neck and areas distal to the elbows and/or knees, sparing the trunk. The CREST SYNDROME is a form of limited scleroderma.
Identifier: DOID:1577
Synonyms: limited cutaneous systemic sclerosis; limited systemic scleroderma; limited systemic sclerodermas; limited systemic sclerosis
Parent terms: is a systemic scleroderma
Child terms with annotated genes: CREST syndrome (2)
